# Sarcolemma

Organism: Mus musculus
Source: miEAA, miRWalk Organs mature

microRNAs (1):
- mmu-miR-206-3p
